Organism: Mus musculus
Source: miEAA, GO Annotations indirect mature

microRNAs (1):
mmu-miR-155-5p

microRNA set: subapical complex (GO:0035003)
